GO term: negative regulation of RNA polymerase II transcription preinitiation complex assembly
Species: Gallus gallus
Database: Gene Ontology annotations
Description: Any process that stops, prevents, or reduces the frequency, rate or extent of RNA polymerase II transcriptional preinitiation complex assembly.
Identifier: GO:0017055
Synonyms: down regulation of RNA polymerase II transcriptional preinitiation complex assembly; down-regulation of RNA polymerase II transcriptional preinitiation complex assembly; downregulation of RNA polymerase II transcriptional preinitiation complex assembly; negative regulation of RNA polymerase II transcriptional pre-initiation complex assembly; negative regulation of RNA polymerase II transcriptional pre-initiation complex biosynthesis; negative regulation of RNA polymerase II transcriptional preinitiation complex assembly
Parent terms: is a negative regulation of protein-containing complex assembly; is a regulation of RNA polymerase II transcription preinitiation complex assembly; is a negative regulation of transcription initiation by RNA polymerase II
Regulates: negatively regulates RNA polymerase II preinitiation complex assembly
Aspect: biological process
Evidence codes: IEA electronic annotation

Genes annotated directly (1):
- THRA (thyroid hormone receptor alpha): involved in, IEA
